Set: PMC2897911__F1
Species: Homo sapiens
Database: Harmonizome dataset PFOCR Pathway Figure Associations 2024
Description: Induction of Type I Interferons by Bacteria (Pathway Figure Optical Character Recognition, )
Study: PMC2897911
Link: https://pfocr.wikipathways.org/figures/PMC2897911__F1.html
Set type: pathway
Association: protein-pathway associations extracted from figures in published literature
Measurement: association by literature curation

Genes (7):
TLR3, MYD88, TLR2, TLR7, TLR9, TLR4, TLR8
